Gene set: Human Exc L6 THEMIS LINC00343
Species: Homo sapiens
Database: Enrichr library Allen Brain Atlas 10x scRNA 2021
Set type: marker genes of a cell type
Resource: https://portal.brain-map.org/

Up-regulated or higher (86):
- TSHZ1 (teashirt zinc finger homeobox 1)
- PEA15 (proliferation and apoptosis adaptor protein 15)
- SMAD1 (SMAD family member 1)
- ATP5MJ (ATP synthase membrane subunit j)
- GATB (glutamyl-tRNA amidotransferase subunit B)
- WWC1 (WW and C2 domain containing 1)
- RAPGEFL1 (Rap guanine nucleotide exchange factor like 1)
- PKIG (cAMP-dependent protein kinase inhibitor gamma)
- DNAJC2 (DnaJ heat shock protein family (Hsp40) member C2)
- KIAA0753 (KIAA0753)
- C11orf87 (chromosome 11 open reading frame 87)
- PPP1R14C (protein phosphatase 1 regulatory inhibitor subunit 14C)
- LOC105379011 (uncharacterized LOC105379011)
- WDR47 (WD repeat domain 47)
- P2RX7 (purinergic receptor P2X 7)
- ZDHHC2 (zDHHC palmitoyltransferase 2)
- GOLM1 (golgi membrane protein 1)
- OTUD3 (OTU deubiquitinase 3)
- ACAP3 (ArfGAP with coiled-coil, ankyrin repeat and PH domains 3)
- STX2 (syntaxin 2)
- SETD3 (SET domain containing 3, actin N3(tau)-histidine methyltransferase)
- ZFTRAF1 (zinc finger TRAF-type and ring finger containing 1)
- NAB1 (NGFI-A binding protein 1)
- RAB40C (RAB40C, member RAS oncogene family)
- DPF1 (double PHD fingers 1)
- BCR (BCR activator of RhoGEF and GTPase)
- FAM117B (family with sequence similarity 117 member B)
- SRP54-AS1 (SRP54 antisense RNA 1)
- TTC8 (tetratricopeptide repeat domain 8)
- LOC105370032 (uncharacterized LOC105370032)
- LOC102723390
- SELENOF (selenoprotein F)
- CACNA1G (calcium voltage-gated channel subunit alpha1 G)
- RBBP7 (RB binding protein 7, chromatin remodeling factor)
- LOC101927960 (uncharacterized LOC101927960)
- DMTN (dematin actin binding protein)
- RC3H1 (ring finger and CCCH-type domains 1)
- ANKRD24 (ankyrin repeat domain 24)
- NPHP4 (nephrocystin 4)
- RPS6KA5 (ribosomal protein S6 kinase A5)
- USP32P1 (ubiquitin specific peptidase 32 pseudogene 1)
- SBK1 (SH3 domain binding kinase 1)
- SLC8A2 (solute carrier family 8 member A2)
- PPP4R2 (protein phosphatase 4 regulatory subunit 2)
- RHOT2 (ras homolog family member T2)
- FBXO3 (F-box protein 3)
- GBE1 (1,4-alpha-glucan branching enzyme 1)
- LOC105379014
- NAF1 (nuclear assembly factor 1 ribonucleoprotein)
- MACIR (macrophage immunometabolism regulator)
- TASOR (transcription activation suppressor)
- CEP162 (centrosomal protein 162)
- SMS (spermine synthase)
- MCOLN1 (mucolipin TRP cation channel 1)
- RSU1 (Ras suppressor protein 1)
- ARF3 (ARF GTPase 3)
- IAH1 (isoamyl acetate hydrolyzing esterase 1 (putative))
- FRMD6 (FERM domain containing 6)
- SAMD8 (sterile alpha motif domain containing 8)
- ZCCHC14 (zinc finger CCHC-type containing 14)
- FNDC3B (fibronectin type III domain containing 3B)
- JPH4 (junctophilin 4)
- NSUN6 (NOP2/Sun RNA methyltransferase 6)
- LOC105371068 (uncharacterized LOC105371068)
- RAB40B (RAB40B, member RAS oncogene family)
- HARS1 (histidyl-tRNA synthetase 1)
- FEZ2 (fasciculation and elongation protein zeta 2)
- SNX32 (sorting nexin 32)
- ARK2C (arkadia (RNF111) C-terminal like ring finger ubiquitin ligase 2C)
- PITPNM2 (phosphatidylinositol transfer protein membrane associated 2)
- SYT5 (synaptotagmin 5)
- ZBTB46 (zinc finger and BTB domain containing 46)
- PABPC1 (poly(A) binding protein cytoplasmic 1)
- LOC105371832
- TAPT1-AS1 (TAPT1 antisense RNA 1)
- POU2F2 (POU class 2 homeobox 2)
- CCDC144A (coiled-coil domain containing 144A)
- PRR14L (proline rich 14 like)
- STAU1 (staufen double-stranded RNA binding protein 1)
- CDK10 (cyclin dependent kinase 10)
- SGSM2 (small G protein signaling modulator 2)
- TMPO (thymopoietin)
- BZW2 (basic leucine zipper and W2 domains 2)
- SEMA4F (ssemaphorin 4F)
- RTN4RL1 (reticulon 4 receptor like 1)
- RPL4 (ribosomal protein L4)

Down-regulated or lower (6):
TOX, CALY, PTPRM, CAMK2D, PITPNC1, MGAT4C
